heterotypic cell-cell adhesion
Danio rerio, Gene Ontology annotations

The attachment of a cell to a cell of a different type via adhesion molecules.

Identifier: GO:0034113
Parent terms: is a cell-cell adhesion
Aspect: biological process
Evidence codes: IBA biological aspect of ancestor; IEA electronic annotation; ISS sequence or structural similarity

Genes annotated directly (4):
- cd58 (CD58 molecule): involved in, IBA
- ninj1 (ninjurin 1): involved in, ISS
- izumo1 (izumo sperm-egg fusion 1): involved in, IEA
- si:dkey-11f4.16 (si:dkey-11f4.16): involved in, IBA
